Organism: Homo sapiens
Source: Enrichr library BioPlanet 2019
Set type: genes taking part in a curated pathway
Resource: https://tripod.nih.gov/bioplanet/

Genes (27):
- ACTA1 (actin alpha 1, skeletal muscle)
- CAPN1 (calpain 1)
- CAPN2 (calpain 2)
- CAPNS1 (calpain small subunit 1)
- CAPNS2 (calpain small subunit 2)
- CAST (calpastatin)
- CXCR3 (C-X-C motif chemokine receptor 3)
- EGF (epidermal growth factor)
- EGFR (epidermal growth factor receptor)
- EZR (ezrin)
- HRAS (HRas proto-oncogene, GTPase)
- ITGB1 (integrin subunit beta 1)
- MAP2K1 (mitogen-activated protein kinase kinase 1)
- MAP2K2 (mitogen-activated protein kinase kinase 2)
- MAPK1 (mitogen-activated protein kinase 1)
- MAPK3 (mitogen-activated protein kinase 3)
- MLC1 (modulator of VRAC current 1)
- MYL2 (myosin light chain 2)
- MYLK (myosin light chain kinase)
- PRKACB (protein kinase cAMP-activated catalytic subunit beta)
- PRKACG (protein kinase cAMP-activated catalytic subunit gamma)
- PRKAR1A (protein kinase cAMP-dependent type I regulatory subunit alpha)
- PRKAR1B (protein kinase cAMP-dependent type I regulatory subunit beta)
- PRKAR2A (protein kinase cAMP-dependent type II regulatory subunit alpha)
- PRKAR2B (protein kinase cAMP-dependent type II regulatory subunit beta)
- RAC1 (Rac family small GTPase 1)
- TLN1 (talin 1)

Gene list: Mammalian calpain regulation of cell motility
